Organism: Homo sapiens
Source: ChEA3 tissue library, innate immunity
Content: genes co-expressed with the factor in samples of this tissue

Co-expressed genes (300):
RP11-77H9.1, RP11-346I3.2, CEACAM22P, KLF2P4, NANOG, SPMIP5, TMEM213, C8orf74, RP11-153I24.5, ART4, WDR93, COX6B2, GGT6, PKD1L2, CARM1LP, UNC13C, ADIPOQ, RP11-347J14.4, OR11A1, FAM74A4, SLC36A2, RP11-10L12.2, AARD, CTD-2542C24.2, RP5-961K14.2,
PKD2L2, PTCHD1, BCL2L15, HYKK, CTD-2311M21.2, PRR23C, FOXL2NB, ARHGAP28, DMBX1, FLJ42102, RP11-586D19.1, RHD, PABPC1P11, NOS1, GPLD1, RP11-111M22.2, SLC25A45, CDH15, PLIN5, RASSF6, NPFFR1, EFCAB3, RP11-515E23.1, RP11-307A17.2, MLANA,
TMC1, LINC02898, RP11-564A8.4, GYG2P1, CFAP65, LRRC37A7P, ZKSCAN3, ANKRD30B, RP11-364B6.2, RP1L1, ZNF321P, MORN3, GTF2IP7, TBX4, IGSF1, GPX2, EPS15P1, CYP17A1, FUT1, SLC28A2, UBE2Q2P1, CTD-2179L22.1, EXD1, RP1-76C18.1, C6orf141,
C4orf36, RP11-10O17.1, SLC27A5, IYD, KCNJ14, NXNL2, TMEM191C, RP5-1198O20.5, CES3, PTGES3L, AC000095.12, FAM153B, OR7D2, ITGA10, CYP4F3, RP11-749H20.3, CLEC3A, PANO1, INGX, SMIM31, HMGB1P8, MTND5P5, SLC22A25, FBXL18, AC008686.1,
HTN3, OLA1P2, CASP14, TPRXL, VN1R2, THAP12P9, DMBT1L1, CTD-2568A17.1, CCN5, DPPA3, AP002962.1, RP11-95J11.1, RP11-209M4.1, ACSF3, TCF23, PCDHGA8, CYP3A5, RP11-1016B18.1, FAM238B, MSANTD1, TRAPPC3L, CFAP69, YWHAQP5, CKLF-CMTM1, HSD17B2,
CFAP70, ZNF835, NFX1, H2BC26, C1orf167, PLPP2, FCRL2, FAM221A, KIAA2012, KLB, CYB5R5, ALOX12P2, ONECUT3, SEC14L6, CHEK2, NME9, GDNF, XPNPEP3, RP11-69L16.5, ZNF527, RASEF, CFAP74, CA6, ZNF383, RHBG,
CDHR4, RP11-231P20.2, SLC19A4P, CTC-281F24.3, MTCO1P25, SPATA31C1, AGBL4, MYH7B, SLCO1A2, RIPPLY3, KIR3DX1, CYP4F8, AL354828.1, MANSC1, TARM1, NWD1, KLRD1, RP11-432M8.18, HERC2P8, ZNF788P, ZNF774, HERC2P5, OLAH, SLC14A1, UGT2A1,
TMEM145, PDZD7, MYCBPAP, TMEM78, SPIRE2, AP4S1, SLC9A4, ZNF891, ALG14, ZNF460, POU6F2, AC007326.1, POTEI, DRC8, MRLN, ZNF674, PDE4C, ANKS4B, GSG1, CFAP221, RP11-308D16.2, MYO15A, TM4SF18, SH3TC2, TRIM73,
SLC60A1, USHBP1, TMEM184A, ASPA, ELAPOR1, SDR42E1, PPIAL4G, AC156455.2, XKR9, WTIP, RGR, WFDC11, TOGARAM2, STK3, KCNH6, SCRG1, ZNF396, ZNF850, ZNF101, SPINK9, CATSPERG, MCF2L2, METTL6, TMEM116, LRRC74B,
OPRD1, TMC2, NOS2P3, BMS1P17, EML6, MRPS17P1, MGAT4C, TTC16, CHST6, ZNF37BP, DSG3, PRND, CLDN4, SIRT5, RDH16, TRMT9B, NT5DC3, RP3-499B10.3, CA5B, CCDC169, TRMT10B, ART3, AC005281.1, TRIM72, TFAP4,
GSTO2, GFRAL, RP11-492I2.1, CPN2, DND1P1, PPP5D1P, ACSL6, MALL, COL28A1, ADGRF1, ZNF90P1, FBXW12, PCDH11X, AC007969.5, AC073333.1, TPH2, FABP2, TPD52L1, FUT2, CSMD3, OFD1P17, SNTN, MS4A2, FOLH1, COQ10A,
PTPN3, GLIPR1L2, EYS, BCO2, GABPB2, FAM228B, ADGRD2, STEAP2, FBXO24, FLT3LG, PHYHD1, AC073065.3, GPR63, GTF2IRD2, MYO3B, SLC52A1, BTNL9, PGM5P2, RP11-74M13.4, AC008132.13, SFXN2, LRRC2, ESRRG, TSPAN10, SHISA9

Transcription factor: NR1I3 (nuclear receptor subfamily 1 group I member 3)
